# Heme Biosynthesis Homo sapiens WP561

Organism: Homo sapiens
Source: Enrichr library WikiPathways 2016
Set type: genes taking part in a curated pathway
Resource: http://www.wikipathways.org/index.php/Download_Pathways

Genes (9):
ALAD, ALAS1, ALAS2, CPOX, FECH, HMBS, PPOX, UROD, UROS
